intracellular transport: decreased
Candida albicans SC5314, Candida Genome Database phenotype annotations

Transport of substances within cells.

Genes whose perturbation gives this phenotype (1):
- OPT4 (Opt4p): null, homozygous diploid, classical genetics, fails to import peptidoglycan fragments PMID:40695824
